PD226348
Homo sapiens, Probes & Drugs

Targets (7):
- CYP1A2 (cytochrome P450 family 1 subfamily A member 2): biochemical pActivity 6.15
- CYP2C19 (cytochrome P450 family 2 subfamily C member 19): biochemical pActivity 5.45
- CYP2C9 (cytochrome P450 family 2 subfamily C member 9): biochemical pActivity 5.95
- MAPT (microtubule associated protein tau): biochemical pActivity 4.35
- CYP3A4 (cytochrome P450 family 3 subfamily A member 4): biochemical pActivity 4.95
- NPSR1 (neuropeptide S receptor 1): biochemical pActivity 5.0
- AMPC: biochemical pActivity 4.35
